Organism: Homo sapiens
Source: Human Protein Atlas

Genes (610):
TEX9, NRTN, IGSF9, KRTAP1-3, PSIP1, TRPC7, DLX2, ACTL9, NGB, GRIN3A, CDK5R2, ERICH5, LMLN, NEK11, GOLT1A, RPL17-C18orf32, TPH1, RSPH4A, GADD45G, RIMKLA, TOX3, AGBL4, CACNA1A, PRSS53, NEUROG3,
SCYGR10, ELAPOR1, HCN4, UNC5A, TXNDC16, DLL1, DDC, NPM2, KIF1A, ENSG00000289281, OR51S1, ANKRD65, MYCL, CNMD, CFAP184, VWA5B2, NELL1, CCDC30, F9, FOXN4, GLB1L2, IFT38, SLC10A5, SHOX2, C3orf22,
LRRIQ4, RSPH3, GSTT2B, FOXA2, HTR1D, PRLHR, IFT122, SI, MGAT4A, CLDN9, FKBP6, ASPNAT, INPPL1, C1orf87, ZBTB8B, FAM81B, SPMIP6, PCDHGB6, TCEAL2, PGAM2, DRC1, GPR152, PODXL2, CA5A, TPPP3,
NPTX1, BTBD3, SH3GL2, DGKB, HSPB9, SNCAIP, EFCAB6, SHISA8, DENND11, DNAAF19, PPP3R2, ENSG00000285547, FGF14, ENSG00000289791, TBC1D24, DLX1, DPCD, OR2Z1, KRTAP5-5, B3GALT6, SERGEF, LRRC46, NEURL1, CFAP276, BCAN,
RIPPLY3, MYO3A, STK36, EXTL3, TTLL10, CIMIP2A, SCNN1A, FAHD2A, MMP26, SLC7A9, CADPS2, FABP12, TAGLN3, RPRM, KDM1B, C10orf95, CAMK2B, IFNA21, LRRIQ1, DYDC2, CNTNAP2, SLC13A3, MRTFB, POU4F2, DRC9,
CNKSR3, TCF24, TIGD3, POU6F2, STK32C, PCDHGC4, UNC13B, GPR137C, MORN1, DYNC1I1, KRTAP20-2, IGLV7-43, IFNA14, AQP12A, IFT74, STXBP5L, PLSCR2, FOXD4L4, CXXC4, MRPS35, KCNK3, TFCP2L1, SPA17, SYCN, ST18,
ENSG00000260272, NR0B2, MORN2, TCTN1, RDH12, TCEAL6, KCNK13, AQP12B, SV2B, ADPRHL1, BSX, SCN1A, HOXA1, SGSM1, UNC93A, C2orf15, NOL4, TMC2, NME5, HRH3, CCNE2, ZNF396, CCDC40, BTN1A1, CCNJL,
ENSG00000285982, LRRC34, MSRA, PDZRN3, CERS4, ID4, MAP2K6, ZIC5, MDH1B, DRC3, SLC36A4, C2CD4B, LCN15, CA7, PRAMEF10, RFX6, MSANTD1, TMEM89, RABL2B, CCDC157, HEPACAM2, TAFA1, FRMPD3, PRSS37, ZNF511-PRAP1,
GCA, LRFN5, FAM174B, TCF12, VN1R4, GCGR, CFAP91, LRRC27, TP53TG3, THPO, CDH22, GPR148, PRR36, MOV10L1, AMER3, C19orf85, DLX6, KLHL42, BTBD17, CLBA1, GK2, KLHL2, CEACAM16, KRTAP5-8, KCNH3,
AIRE, CPA1, CACNA1H, CALY, TP73, PIH1D2, MANEAL, RPS6KA6, IFNA7, OR51E2, ENSG00000290217, RGS17, KRTAP19-4, KRTAP10-11, INSM1, CFAP45, PNMA6A, FFAR2, OR51G2, NPHP1, OPTC, SOX1, MCF2L2, SPATA17, CSTPP1,
VWA3A, TSPEAR, PRRT1B, IGF2, FGF12, OPRD1, SYNE2, KCNF1, SLC35D3, TRIM68, AKR7L, KRTAP5-4, KCND3, TP53TG3C, TEKT2, AMACR, DMRTA1, NEFH, DNAI2, TP53TG3E, MAP1B, KCNH5, CNGA4, ZNF713, UMOD,
ANKRD53, ZACN, CEL, FAAH, C6orf118, CDH20, CTXN1, CAMK2N2, DLX5, ZNF157, FAM163B, KCNH8, ZIC2, SMCO4, CYP2A13, OXCT2, KRTAP10-10, KSR2, YIPF7, SLC34A3, PTH, DNAJC12, ZBTB18, ASXL3, RNF224,
CCDC33, C16orf96, GLYATL3, TMSB15B, GPR142, GAD2, KLHL1, SLC38A11, FOXD4L5, IFT70A, LDLRAD1, RIBC2, BBS12, MSRB1, PIERCE1, TMEM150C, SMKR1, PKD2L1, ANKRD34C, BRINP1, PKHD1L1, CACFD1, TM7SF3, KRTAP5-1, ACVR1C,
CFAP70, ARMC3, GPR157, DCDC2B, HES6, SYT4, KCNH7, LZTS3, DAZ2, TRIM36, GALR2, IFT81, NPPA, RCAN3, TMSB15C, MTURN, MYL5, ATP4B, SYT10, KCNA1, OSCP1, MORN5, CFAP36, PAK3, TAAR1,
SLC32A1, NRSN2, AACS, IFT70B, PAX4, FABP7, KRTAP20-4, WDR31, CIMAP3, HMGB3, POMC, ZNF322, CELF4, KCNB2, MTERF2, SCGN, SORCS3, DNAI4, C12orf42, ID2, SPHKAP, PRAMEF14, RALYL, FAM229B, HSD17B13,
FZD9, C22orf42, SIX1, SP8, CFAP90, TGM6, ZMAT4, DOCK3, UGT2A2, IQCH, PRAMEF20, TTLL8, GHRH, RTL6, SEL1L2, PRAMEF9, JHY, DNAAF4, B3GNT5, TRIM9, PPIE, CLXN, KRTAP10-12, GPR6, TPSG1,
CHRD, CACNA2D1, DOC2A, C12orf56, FBLN7, SAMD15, TCTN2, HYDIN, CHRM4, FNBP1L, PPIL6, ZBBX, ENSG00000251357, ADH1A, KHDRBS2, CFC1B, RFX3, MS4A15, RNF183, CCP110, COQ10A, UGT2A1, KRTAP12-1, ATAD3C, ZC2HC1C,
CCDC190, PTF1A, RAP1GAP2, DRC7, CNGB3, CFC1, KCNA4, ZNF705G, BSND, ZMYND10, MS4A8, CIMIP1, CDKN2C, PGBD5, CD99L2, C1orf210, SLC12A7, TRPM6, ASB18, ABLIM2, MFSD2A, RALGAPA2, ADGRD2, PPP1R3E, KLK12,
TTC29, NAXE, PROM1, TMEM255B, ANXA13, KCTD8, BARX1, DRC12, KRTAP22-1, PHF8, WDR38, LGALS14, ERO1B, GJA9, SPAG16, AC023491.2, OR51F2, SERTM1, SERPINA10, GGACT, DCDC1, TMED6, GCK, C1QL2, ITPR2,
NEUROD4, ZSWIM5, C8orf90, CFAP77, ADI1, KRTAP5-7, ANKRD6, WFDC10A, FAM3B, SCN3A, GRM4, OR51T1, OR52R1, RABL2A, ODAD1, WNK2, FOXP2, OR51C1, CBFA2T2, FANCD2OS, H1-8, RASSF10, GCH1, REP15, PGM5,
GLDN, TSNAXIP1, TMEM232, GPBAR1, PER3, FBXO36, SPEF1, FCN2, IQCK, DNAAF11, RALGPS1, GRIK3, KLHDC9, CDH12, CALR3, GRIP1, FOXD4L6, SLC7A2, SMIM34, ZNF334, PCDHA8, FRAS1, ENSG00000275163, CDK20, TMEM207,
RAB3IP, VWC2L, OR51E1, STPG3, SATL1, PRAMEF15, LMX1A, PEX5L, MRGPRE, CABP7, SLC38A3, FYB2, CCDC24, ILDR2, CKM, FAM13A, KPNA5, ASCL1, ECT2L, PDE6B, ANKS4B, ZNF214, EFHC1, SLC25A34, COL22A1,
LINC02210-CRHR1, RBBP8, LRRC43, BBOF1, PKD1L3, SEC11C, LRFN2, EFR3B, GRIK1, CFAP43, HNF1A, PRDM13, FAM135B, IFT140, AMN1, ARHGAP33, GAREM1, AK9, BICDL1, RAB9B, LRRC9, THRB, ARHGEF10L, LRTOMT, KCNJ3,
ANKRD18A, CFAP119, BHLHE22, RETNLB, FAM162B, BHMT, C11orf16, TEX101, SLC26A5, DEUP1, PCSK2, KLK15, CIB4, GRP, DNALI1, BMP8A, FRRS1L, WEE2, ZP1, PNMA6F, ENSG00000285082, TEX55, RFX2, VSTM2B, TRBV6-4,
DLL4, C2orf81, CRACDL, ACAP3, SCGB1D1, FOXJ1, SCT, SLC25A47, SPAG8, TRIT1

Gene class: Cell line expression cluster 10: Ciliated cells - Ion channel activity
